Organism: Saccharomyces cerevisiae S288C
Source: Gene Ontology annotations
Aspect: biological process
Evidence codes: RCA reviewed computational analysis

Genes annotated directly: involved in, RCA (8):
FAD1, FMN1, RIB1, RIB2, RIB3, RIB4, RIB5, RIB7

GO term: flavin-containing compound biosynthetic process
The chemical reactions and pathways resulting in the formation of a flavin, any derivative of the dimethylisoalloxazine (7,8-dimethylbenzo[g]pteridine-2,4(3H,10H)-dione) skeleton, with a substituent on the 10 position.
Identifier: GO:0042727
Synonyms: flavin-containing compound anabolism; flavin-containing compound biosynthesis; flavin-containing compound formation; flavin-containing compound synthesis
Parent terms: is a biosynthetic process; is a flavin-containing compound metabolic process
Child terms with annotated genes: riboflavin biosynthetic process (7); FMN biosynthetic process (1); flavin adenine dinucleotide biosynthetic process (1)
